Organism: Gallus gallus
Source: Gene Ontology annotations
Aspect: biological process
Evidence codes: IBA biological aspect of ancestor; IEA electronic annotation

Genes annotated directly (3):
- IRAK2 (interleukin 1 receptor associated kinase 2): involved in, IBA
- LOC419276 (bactericidal permeability-increasing protein-like): involved in, IBA
- TRAF6 (TNF receptor associated factor 6): involved in, IBA

Genes annotated directly: involved in, IEA (6):
- TLR4 (toll like receptor 4)
- PCASP1 (paracaspase 1)
- JAK2 (Janus kinase 2)
- LY96 (lymphocyte antigen 96)
- PTAFR (platelet activating factor receptor)
- SCARB1 (scavenger receptor class B member 1)

GO term: lipopolysaccharide-mediated signaling pathway
The series of molecular signals initiated by the binding of a lipopolysaccharide (LPS) to a receptor on the surface of a target cell, and ending with the regulation of a downstream cellular process, e.g. transcription. Lipopolysaccharides are major components of the outer membrane of Gram-negative bacteria, making them prime targets for recognition by the immune system.
Identifier: GO:0031663
Synonyms: lipopolysaccharide-mediated signalling pathway; LPS-mediated signaling pathway
Parent terms: is a cell surface receptor signaling pathway; part of cellular response to lipopolysaccharide
